GO term: glycine cleavage complex
Species: Escherichia coli K-12
Database: Gene Ontology annotations
Description: A protein complex that catalyzes the reversible oxidation of glycine. In E. coli, it has four components: dihydrolipoamide dehydrogenase, glycine dehydrogenase (decarboxylating), lipoyl-GcvH-protein and aminomethyltransferase, also known as L, P, H, and T.
Identifier: GO:0005960
Synonyms: glycine cleavage system; glycine decarboxylase complex; glycine dehydrogenase (decarboxylating) complex; glycine synthase complex
Parent terms: is a oxidoreductase complex; is a transferase complex
Aspect: cellular component
Evidence codes: IEA electronic annotation; IMP mutant phenotype; NAS non-traceable author statement

Genes annotated directly (4):
- gcvH (glycine cleavage system H protein): part of, NAS PMID:8375392; IEA
- gcvP (glycine decarboxylase): part of, NAS PMID:8375392
- gcvT (aminomethyltransferase): part of, NAS PMID:8375392; IEA
- lpd (lipoamide dehydrogenase): part of, IMP PMID:2211531; NAS PMID:8375392
